# maintenance of protein location in cell cortex

Organism: Saccharomyces cerevisiae S288C
Source: Gene Ontology annotations
Aspect: biological process
Evidence codes: IEA electronic annotation; IMP mutant phenotype

A process in which a protein or protein complex is maintained in a specific location in the cell cortex.

Genes annotated directly (2):
- NUM1 (Num1p): involved in, IEA
- FUS1 (Fus1p): involved in, IMP PMID:18474625

Identifier: GO:0032065
Parent terms: is a maintenance of protein location in cell
